POU6F1 (POU class 6 homeobox 1)
Homo sapiens, ChEA3 tissue library, muscle

Content: genes co-expressed with the factor in samples of this tissue

Co-expressed genes (300):
IPO13, CBX7, KCNA7, RXRA, STIM1, TMOD4, PYGM, NEURL1, PHKG1, COQ8A, ANKRD23, ADSS1, DYRK1B, RGMA, DUSP26, KCNJ11, SYNPO, MAPK12, UBE2D4, MAPT, RPL3L, MYLK2, FYCO1, LRRC20, RNF157,
ASB10, UBAC1, SEMA6C, PEBP4, SCN1B, KLHL38, CNKSR1, KCNJ12, TCAP, PGM1, FOXO4, STAT5B, KIF1C, ILRUN, SEMA4D, TCEA3, EEF1A2, ATP2A1, TMEM38A, ART1, RPUSD4, CLIC5, PARVB, PLPP7, MYOZ3,
FEM1A, TRAPPC9, FXYD1, CLCN1, MYOZ1, IMPA2, ST3GAL3, SHISA4, CAMK2A, TADA2B, MYADML2, COX6A2, CRAT, MBP, ALDH1L1, SCN4A, AKAP1, CACNB1, CAMK2B, GID4, RNF123, ATP2B2, GAMT, EEPD1, GPR157,
TEF, KCNS3, FHL3, RORC, MYBPC2, PLCD4, TRIM7, BTBD6, TRIM54, SMTNL2, KANSL3, PPP1R1A, TMEM52, CACNA1S, FBXW4, PDK2, DVL1, P2RY2, ASB16, ASB8, DUSP29, TNNC2, VPS4A, PACSIN3, THRA,
KCNT1, HJV, PRKCQ, C10orf71, CASQ1, KBTBD12, PROB1, C22orf39, TBC1D17, TMEM143, MLXIP, GPD1, DENND4B, PFKFB1, MEF2D, CACNG6, ACHE, PGAM2, FHOD1, ENO3, ARHGEF10L, SATB1, ZNF76, ANK1, CAND2,
PRKN, CACNG1, CHRNA10, SMTNL1, LRRC14B, OSBPL1A, JPH1, HHATL, DMTN, NRDC, TECR, LDHD, PEX5, PPM1J, NOS1, MAOB, TNNI2, RASA4, MAF1, ZBTB47, NMNAT3, CAMK2G, DCAF8, DUSP13B, PLA2G4F,
HADH, SGCA, AGPAT3, C19orf47, WDTC1, ARAF, ASB12, CNNM4, BIN1, STAC3, USP2, PDE4A, NFIX, MN1, USP19, RNF10, CPT1B, DNASE1L1, CACNA2D3, RASA4B, CMBL, SYPL2, ASB2, CD38, SETD3,
MACROD1, PERM1, OGDH, GYS1, NATD1, FBP2, PLCD3, ATP1A2, LMO1, ACADS, LBX1, NFE2L1, DHRS7C, HIF1AN, UCP3, FLII, CCDC69, KLHL33, PACS2, UBE2QL1, APOBEC2, NOL3, ZNRF1, LINGO4, EIF4E3,
NLRX1, AP3S2, TRAK1, SH2B2, FITM1, DCAF6, ANKRD40, IDH2, CEP85, ALDH5A1, FBXO31, RTN2, HSPA2, AGMAT, SLC29A2, NKAIN1, SRRD, CASTOR3P, PGPEP1L, SLC25A42, DBNDD2, DUSP28, TFEB, NDRG2, VWA7,
CRY2, FAM220A, SLC24A3, TRIP10, PPP3CB, ACSS2, TUBA8, NFATC1, GOT2, ANKRD39, TMEM266, GPT2, ST6GALNAC2, PFKM, TSPAN7, AMIGO1, CFAP46, ADHFE1, MARCHF2, LMOD3, EPM2A, CIROZ, KEAP1, PHYH, CLUH,
LSMEM1, PRKAG3, DEXI, DEPTOR, WDR62, SLC48A1, PIP4K2B, PHKA1, CTDNEP1, HSPB8, FAM78B, SGCG, DOP1B, STBD1, SBK1, YIPF7, RILP, RMND5B, ARX, SLN, MTG2, DUSP3, COQ9, DGLUCY, ALKBH5,
ZNF784, GPT, PADI2, PPP1R3F, GMPR, DCUN1D2, ACADVL, SLC25A12, SAMM50, LRRC2, MLLT6, HAGH, C1orf21, TOB2, MB, CARM1, PRPH2, FAM50B, CIPC, ASB15, ZNF423, SLC2A4, MAP2K7, SLC36A2, TNNT3
